negative regulation of cardiac muscle tissue growth
Homo sapiens, Gene Ontology annotations

Any process that stops, prevents, or reduces the frequency, rate or extent of cardiac muscle growth.

Identifier: GO:0055022
Synonyms: down regulation of cardiac muscle growth; down-regulation of cardiac muscle growth; downregulation of cardiac muscle growth
Parent terms: is a regulation of cardiac muscle tissue growth; is a negative regulation of heart growth
Regulates: negatively regulates cardiac muscle tissue growth
Child terms with annotated genes: negative regulation of cardiac muscle cell proliferation (12); negative regulation of cell growth involved in cardiac muscle cell development (13)
Aspect: biological process
Evidence codes: ISS sequence or structural similarity

Genes annotated directly (1):
- MIR25 (microRNA 25): involved in, ISS (occurs in cardiac muscle cell; occurs in neonate stage)

Further genes annotated to more specific terms (23):
GSK3A TOMM70 RGS2 MIR873 VGLL4 G6PD MIR1-1 PPARA MIR199A1 RGS4 MIR199B KCNK2 PAK1 TP73 CAV3 MIR200B FOXP1 NOG MIR17HG YY1 RBP4 TBX5 CTDP1
